GO term: GGG codon-amino acid adaptor activity
Species: Candida dubliniensis CD36
Database: Gene Ontology annotations
Description: A triplet codon-amino acid adaptor activity that recognizes a GGG codon.
Identifier: GO:0033464
Parent terms: is a triplet codon-amino acid adaptor activity
Aspect: molecular function
Evidence codes: ISM sequence model

Genes annotated directly (1):
- tG(CCC)1: enables, ISM PMID:9023104
